cerebrovascular disease
Rattus norvegicus, Rat Genome Database disease ontology annotations

An vascular disease that is characterized by dysfunction of the blood vessels supplying the brain.

Identifier: DOID:6713
Synonyms: brain vascular disorder; brain vascular disorders; cerebrovascular diseases; cerebrovascular disorder; cerebrovascular disorders; cerebrovascular insufficiencies
Parent terms: is a vascular disease; is a brain disease
Child terms with annotated genes: stroke (470); cerebral cavernous malformation (14); brain small vessel disease (42); basal ganglia cerebrovascular disease (2); periventricular leukomalacia (52); intracranial arterial disease (315); Sneddon syndrome (1); intracranial vasospasm (9); brain ischemia (647); carotid artery disease (162); brain infarction (321); intracranial embolism (1); central nervous system vasculitis (28); occlusion precerebral artery (1); cerebrovascular benign neoplasm (1); vascular dementia (68); Cerebrovascular Trauma (74); Intracranial Hemorrhages (197); Hereditary Angiopathy with Nephropathy, Aneurysms, and Muscle Cramps (1); Intracranial Embolism and Thrombosis (24)
Further genes annotated only to more specific terms: 1021
Evidence codes: ISO sequence orthology

Genes annotated directly (21):
- Agt (angiotensinogen): susceptibility, ISO PMID:17220293
- Krit1 (KRIT1, ankyrin repeat containing): ISO from ClinVar PMID:25741868
- Apoe (apolipoprotein E): susceptibility, ISO PMID:17376122
- Serpina3n (serpin family A member 3N): ISO from ClinVar PMID:24033266
- Glce (glucuronic acid epimerase): ISO PMID:27699767
- Il17a (interleukin 17A): ISO from CTD PMID:29114965
- Sele (selectin E): ISO PMID:16843446
- Grp (gastrin releasing peptide): ISO PMID:30146822
- Nr1h3 (nuclear receptor subfamily 1, group H, member 3): susceptibility, ISO PMID:21903943
- Edn1 (endothelin 1): ISO from CTD PMID:17578707
- Mbp (myelin basic protein): ISO from CTD PMID:15159442
- Plau (plasminogen activator, urokinase): ISO from CTD PMID:1265806
- Agtr1a (angiotensin II receptor, type 1a): susceptibility, ISO PMID:16109907
- Polg (DNA polymerase gamma, catalytic subunit): ISO from ClinVar PMID:11431686
- Cxcl10 (C-X-C motif chemokine ligand 10): ISO from CTD PMID:29114965
- P2ry12 (purinergic receptor P2Y12): ISO PMID:15933261
- Gpx3 (glutathione peroxidase 3): susceptibility, ISO PMID:34869693
- Il1rn (interleukin 1 receptor antagonist): ISO from CTD PMID:29114965
- G6pd (glucose-6-phosphate dehydrogenase): ISO PMID:26072930
- Crp (C-reactive protein): ISO from CTD PMID:29114965
- Lmna (lamin A/C): ISO PMID:16117820
